unsaturated fatty acid metabolic process (GO:0033559)
Caenorhabditis elegans, WormEnrichr library GO Biological Process AutoRIF

Set type: genes linked to the term through PubMed papers that mention both

Genes (26):
- cytb-5.2 (Cytochrome b5 heme-binding domain-containing protein)
- daf-16 (Forkhead box protein O)
- npr-19 (G-protein coupled receptors family 1 profile domain-containing protein)
- fat-6 (Delta(9)-fatty-acid desaturase fat-6)
- fat-4 (Delta(5) fatty acid desaturase fat-4)
- sbp-1 (Processed sterol regulatory element binding protein sbp-1)
- fat-2 (Delta(12) fatty acid desaturase fat-2;Fatty acid desaturase)
- fat-5 (Delta(9)-fatty-acid desaturase fat-5)
- unc-68 (Ryanodine receptor)
- fat-7 (Delta(9)-fatty-acid desaturase fat-7)
- fath-1 (Fatty acid 2-hydroxylase)
- tub-1 (Tubby protein homolog 1)
- mdt-15 (Mediator of RNA polymerase II transcription subunit 15)
- sir-2.1 (NAD-dependent protein deacetylase sir-2.1)
- skn-1 (BZIP domain-containing protein;Protein skinhead-1)
- cyp-33E2 (CYtochrome P450 family)
- nape-1 (N-acyl-phosphatidylethanolamine-hydrolyzing phospholipase D 1)
- fat-3 (Delta(6)-fatty-acid desaturase fat-3;Fatty acid desaturase domain-containing protein)
- hpo-19 (NADH-cytochrome b5 reductase)
- nhr-49 (NR LBD domain-containing protein;Nuclear hormone receptor family member nhr-49)
- aak-2 (5'-AMP-activated protein kinase catalytic subunit alpha-2)
- fat-1 (Omega-3 fatty acid desaturase fat-1)
- mxl-3 (Protein mxl-3)
- T05H4.4 (NADH-cytochrome b5 reductase)
- cytb-5.1 (Cytochrome b5)
- npr-32 (G-protein coupled receptors family 1 profile domain-containing protein)
